# cell migration involved in sprouting angiogenesis

Organism: Homo sapiens
Source: miEAA, miRPathDB GO Biological process mature

microRNAs (36):
- hsa-miR-9-5p
- hsa-miR-31-5p
- hsa-miR-182-5p
- hsa-miR-6838-5p
- hsa-miR-1277-3p
- hsa-miR-140-5p
- hsa-miR-146a-5p
- hsa-miR-4524b-5p
- hsa-miR-646
- hsa-miR-218-5p
- hsa-miR-16-5p
- hsa-miR-125a-5p
- hsa-miR-27a-5p
- hsa-miR-203a-3p
- hsa-miR-503-5p
- hsa-miR-145-5p
- hsa-miR-29c-3p
- hsa-miR-200b-3p
- hsa-miR-124-3p
- hsa-miR-103a-3p
- hsa-miR-206
- hsa-miR-200c-3p
- hsa-miR-132-3p
- hsa-miR-29a-3p
- hsa-miR-424-5p
- hsa-miR-497-5p
- hsa-miR-101-3p
- hsa-miR-144-3p
- hsa-miR-199a-3p
- hsa-miR-379-3p
- hsa-miR-296-5p
- hsa-miR-195-5p
- hsa-miR-152-3p
- hsa-miR-624-3p
- hsa-miR-4524a-5p
- hsa-miR-126-3p
